PMC6918595-12864 2019 6353 MOESM1 ESM.xlsx-DEPs Down-Gene
Homo sapiens, Enrichr library Rummagene signatures

Study: PMC6918595
Set type: gene sets mined from supplementary tables of open-access papers
Resource: https://rummagene.com/

Labelled down (22):
FETUB, CRYM, RAB3B, CRABP1, SERPING1, UGP2, FMO1, ITIH1, TIMP1, SLPI, AEBP1, HYI, QSOX1, DPP4, CPS1, TGM2, SELENBP1, COL14A1, TSPAN14, C8A, ENTPD1, ANXA10
